Compound: gallamine
Species: Homo sapiens
Database: DrugCentral

Targets (4):
- ACHE (acetylcholinesterase (Yt blood group)): pKi 4.43; enzyme
- CHRM2 (cholinergic receptor muscarinic 2): negative allosteric modulator; mechanism of action; pKi 6.148; gpcr
- CHRM1 (cholinergic receptor muscarinic 1): pKi 5.07; gpcr
- CHRNA1 (cholinergic receptor nicotinic alpha 1 subunit): blocker; pIC50 6; ion channel
